Gene set: Cancer of brain and nervous system
Species: Homo sapiens
Database: Enrichr library PheWeb 2019
Set type: genes mapped to variants associated with a trait
Resource: http://pheweb.sph.umich.edu/

Genes (23):
- ABAT (4-aminobutyrate aminotransferase)
- AC002365.1
- ACKR3 (atypical chemokine receptor 3)
- ADGRL2 (adhesion G protein-coupled receptor L2)
- BCAS3 (BCAS3 microtubule associated cell migration factor)
- CDK4 (cyclin dependent kinase 4)
- CTNNA3 (catenin alpha 3)
- DPY19L3 (dpy-19 like C-mannosyltransferase 3)
- DTX3 (deltex E3 ubiquitin ligase 3)
- ECHDC3 (enoyl-CoA hydratase domain containing 3)
- GSG1L (GSG1 like)
- IGKV1-39 (immunoglobulin kappa variable 1-39)
- PREX2 (phosphatidylinositol-3,4,5-trisphosphate dependent Rac exchange factor 2)
- RHBDF2 (rhomboid 5 homolog 2)
- SGCZ (sarcoglycan zeta)
- SHROOM2 (shroom family member 2)
- SPMIP3 (sperm microtubule inner protein 3)
- TECTB (tectorin beta)
- TSEN2 (tRNA splicing endonuclease subunit 2)
- TSFM (Ts translation elongation factor, mitochondrial)
- TSPAN31 (tetraspanin 31)
- UBE2E2 (ubiquitin conjugating enzyme E2 E2)
- ZFPM2 (zinc finger protein, FOG family member 2)
